carbohydrate catabolic process
Homo sapiens, miEAA, miRPathDB GO Biological process mature

microRNAs (16):
hsa-let-7b-5p, hsa-miR-125a-5p, hsa-miR-125b-5p, hsa-miR-199a-3p, hsa-miR-200a-3p, hsa-miR-22-3p, hsa-miR-23a-3p, hsa-miR-3177-3p, hsa-miR-324-5p, hsa-miR-34a-3p, hsa-miR-34a-5p, hsa-miR-518c-3p, hsa-miR-5681b, hsa-miR-615-3p, hsa-miR-638, hsa-miR-9-3p
